Gene list: pcaf
Species: Homo sapiens
Database: Harmonizome dataset GeneRIF Biological Term Annotations
Set type: biological term
Association: gene-biological term associations from literature-supported statements describing functions of genes
Measurement: association by literature curation

Genes (56):
- ABCB1 (ATP binding cassette subfamily B member 1)
- AR (androgen receptor)
- BANF1 (barrier to autointegration nuclear assembly factor 1)
- BCAS3 (BCAS3 microtubule associated cell migration factor)
- CARM1 (coactivator associated arginine methyltransferase 1)
- CCDC134 (coiled-coil domain containing 134)
- CDK9 (cyclin dependent kinase 9)
- CDKN1A (cyclin dependent kinase inhibitor 1A)
- CHEK2 (checkpoint kinase 2)
- CIITA (class II major histocompatibility complex transactivator)
- CREBBP (CREB binding lysine acetyltransferase)
- CXCL8 (C-X-C motif chemokine ligand 8)
- DDX17 (DEAD-box helicase 17)
- E2F1 (E2F transcription factor 1)
- EIF5A (eukaryotic translation initiation factor 5A)
- EP300 (EP300 lysine acetyltransferase)
- ERBB2 (erb-b2 receptor tyrosine kinase 2)
- ERCC6 (ERCC excision repair 6, chromatin remodeling factor)
- ETV1 (ETS variant transcription factor 1)
- FOSL1 (FOS like 1, AP-1 transcription factor subunit)
- GAPDH (glyceraldehyde-3-phosphate dehydrogenase)
- GATA2 (GATA binding protein 2)
- GLI1 (GLI family zinc finger 1)
- HDAC1 (histone deacetylase 1)
- HDAC2 (histone deacetylase 2)
- HDAC3 (histone deacetylase 3)
- HDAC4 (histone deacetylase 4)
- HIF1A (hypoxia inducible factor 1 subunit alpha)
- HNRNPU (heterogeneous nuclear ribonucleoprotein U)
- HOXA10 (homeobox A10)
- IVL (involucrin)
- JUN (Jun proto-oncogene, AP-1 transcription factor subunit)
- KAT2A (lysine acetyltransferase 2A)
- KAT2B (lysine acetyltransferase 2B)
- MAPK3 (mitogen-activated protein kinase 3)
- MAPRE1 (microtubule associated protein RP/EB family member 1)
- MDM2 (MDM2 proto-oncogene)
- MECOM (MDS1 and EVI1 complex locus)
- MIR141 (microRNA 141)
- MIR17 (microRNA 17)
- MIR181A1 (microRNA 181a-1)
- MIR200C (microRNA 200c)
- MTUS2 (microtubule associated scaffold protein 2)
- MYO1C (myosin IC)
- MYOG (myogenin)
- PLAGL1 (PLAG1 like zinc finger 1)
- PTF1A (pancreas associated transcription factor 1a)
- SETD7 (SET domain containing 7, histone lysine methyltransferase)
- SIRT1 (sirtuin 1)
- SMARCA4 (SWI/SNF related BAF chromatin remodeling complex subunit ATPase 4)
- TADA3 (transcriptional adaptor 3)
- TAF5L (TATA-box binding protein associated factor 5 like)
- TCF3 (transcription factor 3)
- TGFBR2 (transforming growth factor beta receptor 2)
- TP53 (tumor protein p53)
- TP73 (tumor protein p73)
